sphingolipid
Homo sapiens, Harmonizome dataset GeneRIF Biological Term Annotations

Set type: biological term
Association: gene-biological term associations from literature-supported statements describing functions of genes
Measurement: association by literature curation

Genes (46):
NCOA3, VDR, ALDH3B1, ATP2A2, HFE, HTR1A, SREBF1, HDAC1, KCNV2, CERS1, ELOVL1, ABCC1, ASAH1, SPHK1, CERS2, MTOR, MMP14, TGFB1, GLTP, AGGF1, PCSK9, HDAC2, GBA2, UGCG, APOE,
CERS3, SGMS1, SGPL1, SGPP1, DEGS1, SP3, SMPD3, KCNH2, CLN8, ARV1, PSAP, CFTR, FURIN, CYP17A1, NCOA2, LAG3, NSMAF, SP1, POMC, CLN5, ATP1A1
